microRNA set: dopamine uptake
Species: Homo sapiens
Database: miEAA, miRPathDB GO Biological process mature

microRNAs (2):
- hsa-miR-153-3p
- hsa-miR-9-5p
